Gene list: TG(18:1(9Z)/20:2n6/18:1(9Z))
Species: Homo sapiens
Database: Harmonizome dataset HMDB Metabolites of Enzymes
Link: http://www.hmdb.ca/metabolites/HMDB50041
Set type: metabolite
Association: protein-metabolite associations by manual literature curation
Measurement: association by literature curation

Genes (34):
- APOA1 (apolipoprotein A1)
- APOA4 (apolipoprotein A4)
- APOA5 (apolipoprotein A5)
- APOB (apolipoprotein B)
- APOC3 (apolipoprotein C3)
- APOE (apolipoprotein E)
- CD36 (CD36 molecule (CD36 blood group))
- CEL (carboxyl ester lipase)
- CES1 (carboxylesterase 1)
- CETP (cholesteryl ester transfer protein)
- CPT1A (carnitine palmitoyltransferase 1A)
- CPT1B (carnitine palmitoyltransferase 1B)
- CPT2 (carnitine palmitoyltransferase 2)
- DGAT1 (diacylglycerol O-acyltransferase 1)
- DGAT2 (diacylglycerol O-acyltransferase 2)
- LIPA (lipase A, lysosomal acid type)
- LIPC (lipase C, hepatic type)
- LIPE (lipase E, hormone sensitive type)
- LIPF (lipase F, gastric type)
- LIPG (lipase G, endothelial type)
- LPL (lipoprotein lipase)
- MGLL (monoglyceride lipase)
- MOGAT1 (monoacylglycerol O-acyltransferase 1)
- MOGAT2 (monoacylglycerol O-acyltransferase 2)
- MOGAT3 (monoacylglycerol O-acyltransferase 3)
- MTTP (microsomal triglyceride transfer protein)
- P4HB (prolyl 4-hydroxylase subunit beta)
- PLB1 (phospholipase B1)
- PNLIP (pancreatic lipase)
- PNLIPRP1 (pancreatic lipase related protein 1)
- PNLIPRP2 (pancreatic lipase related protein 2 (gene/pseudogene))
- PNPLA3 (patatin like domain 3, 1-acylglycerol-3-phosphate O-acyltransferase)
- PNPLA4 (patatin like domain 4, phospholipase and triacylglycerol lipase)
- SLC27A1 (solute carrier family 27 member 1)
